# NOBOX (NOBOX oogenesis homeobox)

Organism: Homo sapiens
Source: ChEA3 tissue library, ovary
Content: genes co-expressed with the factor in samples of this tissue

Co-expressed genes (300):
SLC47A1, KLHL4, HSD3B2, SLC46A3, DHCR24, NR5A2, ZFAND5, HSD11B1, RP11-1113L8.2, SPHKAP, PRKAR2B, APPL2, TNFSF11, TCAF1, PTGS2, LCN9, ZEB2, MAP3K5, TAB3, PRKX, PORCN, ALDH3A2, RTL9, FKBP5, DPYSL3,
UGP2, ACSL4, GASK1B, AQP2, RPL17P46, PXYLP1, CUL4B, SMARCA1, FLRT2, STAR, MGARP, CCDC69, GREB1, ARHGAP20, TMEM229A, TMEM200A, HSD3BP1, KIF13B, RP11-815D16.1, CPM, HPCAL4, ITPR1, SORBS2, TGM4, SLC6A6,
CYP11A1, ST3GAL4, NPTX2, PLP1, NT5C1A, C3orf36, INHA, GLDN, RUNX2, MRO, CYP2AB1P, FHOD3, THBS4, RHOU, CMAS, DCAF12L2, RGL1, ME2, TECRL, IL6ST, ELOVL5, CYP51A1P2, MBOAT4, CCKBR, TMEM150C,
SCARB1, ZNF189, SFRP5, CTB-50E14.5, TMX4, ATP1A1, MFSD6, RAPGEF4, SRPX, SEMA3A, ECE1, ALAD, PEG3, SLCO2A1, PLA2G4A, RP5-1055C14.6, RDX, CITED1, FNDC4, AC013461.1, ADORA2BP1, ELK1, HS2ST1, AADAC, USP13,
NPY2R, FDX1, CD99, LINGO2, ELAPOR2, ADAMTS9, PRKCH, FOS, CST2, RP1-229K20.5, OCRL, HDC, PCNX1, GREB1L, RAB20, TMEM229B, FOSB, LHCGR, NREP, GATA6, GPC6, WIPF3, C2CD2, SETDB2, HSD3BP2,
GATA4, FOXO1, C1orf141, RP11-809N8.5, FLVCR2, MSMO1, CHST3, HSPG2, NTS, ACSS3, GAPDHP74, BNIP3L, LRAT, AMOTL1, AOC3, RP11-12D5.2, ENTPD6, RP11-217F16.1, JCAD, TRPC3, TCAF2P1, MRAP, WI2-1896O14.1, MMD, RNF14,
CYP51A1, GSTA4, HIF1A, MCL1, PTPRN, CRISPLD2, CSDC2, PPP1R15B, RP11-364B14.3, NSG1, ZNF275, ACP3, JUN, C11orf96, NUDT16, SAMHD1, ACE2, ACAN, SCD, CSGALNACT1, WDR44, CDC14B, PWWP3B, SIMC1, HSPB3,
AASS, HMGCR, PKP2, PCSK6, TMEM164, NKAIN1, STOM, KIAA1958, RAB11FIP3, AC110754.3, SMIM3, GARIN4, PCGF5, PRRG1, ADPRH, SDK1, ESYT2, SMC6, WNK3, ARHGEF6, MYO1B, VCF1, UBR3, KL, MTCO1P39,
PHF10, PROK1, LCT, TMEM37, FGFBP2, GRB14, PTPRG, MORF4L2, PSD3, NR4A1, PPM1L, CHST7, NECAB2, ANKRD22, PLEKHH1, SUN2, WASF1, BMP3, UBE2FP1, NEK7, FAM117B, GRAMD1B, SOCS5, EGR1, NPR3,
ARHGAP6, PTGES, SERINC3, DCAF8L2, IRAK3, RHBDD2, EGR4, GNS, FUT4, PGAP1, ARHGAP42, NPY5R, HSD17B1, MERTK, CTC-459F4.8, SMIM14, DIRAS3, PAM, NDFIP1, CELA2B, MDFIC, EGR3, LRRC8A, EGR2, CYP19A1,
SRPX2, CCDC85A, TOX2, DUSP6, BBS12, RP11-155G14.5, TCAF1P1, POT1, KLF6, CCDC6, PRKCA, RP11-3B12.4, MOCOS, GPC1, ARL6IP1, SCML2P2, RHOBTB1, LPL, JADE1, ITPRID2, MTCO1P3, MTATP6P11, HMGCS1, AFF2, LRRC8C,
COG6, RPL21P133, ADAMTS1, HS3ST1, CITED2, FGF12, LL0XNC01-37G1.2, HTR1A, PARM1, NCOA1, LDLR, ACSM3, CCBE1, PGA5, CNKSR3, UBA1, ANTXR2, SSX2IP, ACSS1, MTMR2, C1QTNF1, RP11-266L9.6, RP11-446H18.1, MPP1, RHOB
